Organism: Gallus gallus
Source: Gene Ontology annotations
Aspect: biological process
Evidence codes: IEA electronic annotation

Genes annotated directly: involved in, IEA (4):
GSG2, RB1, CTCF, CENPA

Further genes annotated to more specific terms (7):
RCC2, MTBP, SPDL1, CHAMP1, KNL1, ZWILCH, KNTC1

GO term: protein localization to chromosome, centromeric region
Any process in which a protein is transported to, or maintained at, the centromeric region of a chromosome.
Identifier: GO:0071459
Synonyms: protein localisation to chromosome, centromeric region; protein localization to centromere; protein localization to chromosome, centric region
Parent terms: is a protein localization to chromosome
Child terms with annotated genes: protein localization to kinetochore (7)
